Organism: Mus musculus
Source: miEAA, NPInter mature

microRNAs (11):
mmu-miR-433-3p mmu-miR-7b-5p mmu-miR-320-3p mmu-miR-142a-3p mmu-miR-340-5p mmu-miR-411-3p mmu-miR-665-3p mmu-miR-499-5p mmu-miR-7229-5p mmu-miR-377-3p mmu-miR-342-3p

microRNA set: NONMMUG016712
